Organism: Homo sapiens
Source: DSigDB
Evidence: approved drug, PubChem bioassay activity

Targets (23):
- HTR7 (5-hydroxytryptamine receptor 7): Ki 0.014 uM; Ki 0.026 uM
- HTR2A (5-hydroxytryptamine receptor 2A): Ki 0.004 uM; Ki 0.0096 uM; Ki 0.021 uM
- MAP3K3 (mitogen-activated protein kinase kinase kinase 3)
- HTR2C (5-hydroxytryptamine receptor 2C): Ki 0.022 uM
- GNA15 (G protein subunit alpha 15)
- RGS4 (regulator of G protein signaling 4)
- DRD3 (dopamine receptor D3): Ki 0.0068 uM; Ki 0.0097 uM
- MAP4K2 (mitogen-activated protein kinase kinase kinase kinase 2)
- PLA2G7 (phospholipase A2 group VII)
- HTR1D (5-hydroxytryptamine receptor 1D)
- DRD4 (dopamine receptor D4): Ki 0.168 uM
- MDM2 (MDM2 proto-oncogene)
- HTR6 (5-hydroxytryptamine receptor 6): Ki 0.09 uM; Ki 0.574 uM
- HTR1A (5-hydroxytryptamine receptor 1A): Ki 0.0056 uM; Ki 0.007 uM; Ki 0.0103 uM
- TDP1 (tyrosyl-DNA phosphodiesterase 1): Potency 14.581 uM; Potency 16.3601 uM
- KCNH2 (potassium voltage-gated channel subfamily H member 2): Ki 0.598 uM; IC50 0.63096 uM; Ki 1.02 uM
- DRD1 (dopamine receptor D1)
- ABCB1 (ATP binding cassette subfamily B member 1): IC50 0.78 uM
- TAAR1 (trace amine associated receptor 1)
- DRD2 (dopamine receptor D2): Ki 0.0002 uM; Ki 0.0008 uM; EC50 0.001 uM; Ki 0.0018 uM
- MDM4 (MDM4 regulator of p53)
- APAF1 (apoptotic peptidase activating factor 1)
- HTR1B (5-hydroxytryptamine receptor 1B)

Compound: Aripiprazole
